microRNA set: GO0023014 signal transduction by phosphorylation
Species: Rattus norvegicus
Database: miEAA, miRWalk GO mature

microRNAs (8):
rno-miR-130a-3p, rno-miR-24-3p, rno-miR-290, rno-miR-30a-5p, rno-miR-30b-5p, rno-miR-30c-5p, rno-miR-30e-5p, rno-miR-382-5p
